# retrograde transport, vesicle recycling within Golgi

Organism: Gallus gallus
Source: Gene Ontology annotations
Aspect: biological process
Evidence codes: IBA biological aspect of ancestor; IEA electronic annotation

The retrograde movement of substances within the Golgi, mediated by COP I vesicles. Cis-Golgi vesicles are constantly moving forward through the Golgi stack by cisternal progression, eventually becoming trans-Golgi vesicles. They then selectively transport membrane and luminal proteins from the trans- to the medial-Golgi while leaving others behind in the trans-Golgi cisternae; similarly, they selectively move proteins from the medial- to the cis-Golgi.

Genes annotated directly (3):
- COG3 (component of oligomeric golgi complex 3): involved in, IBA; IEA
- COG6 (component of oligomeric golgi complex 6): involved in, IBA; IEA
- GCOG8 (component of oligomeric golgi complex 8): involved in, IBA; IEA

Genes annotated directly: involved in, IBA (4):
COG4, DOP1B, DOPEY2, GOLGA5

Genes annotated directly: involved in, IEA (4):
- COG7 (component of oligomeric golgi complex 7)
- COG5 (component of oligomeric golgi complex 5)
- COG2 (component of oligomeric golgi complex 2)
- COG1 (component of oligomeric golgi complex 1)

Identifier: GO:0000301
Synonyms: retrograde (vesicle recycling within Golgi) transport
Parent terms: is a intra-Golgi vesicle-mediated transport
